Organism: Xenopus tropicalis
Source: Gene Ontology annotations
Aspect: biological process
Evidence codes: IEA electronic annotation

Genes annotated directly (1):
- plxna4 (plexin A4): acts upstream of or within, IEA

GO term: regulation of axon extension involved in axon guidance
Any process that modulates the frequency, rate or extent of axon extension involved in axon guidance.
Identifier: GO:0048841
Parent terms: is a regulation of axon extension
Regulates: regulates axon extension involved in axon guidance
